# Increased CSF protein

Organism: Homo sapiens
Source: Enrichr library DisGeNET
Set type: genes associated with a disease
Resource: https://www.disgenet.org

Genes (20):
PEX7, OCLN, PRX, ARSA, GFAP, POLG, TTR, MPZ, CD59, SLC12A6, PHYH, SUMF1, GALC, PSAP, PMP22, TYMP, RRM2B, EGR2, TXN2, PRF1
